Organism: Mus musculus
Source: miEAA, GO Annotations indirect mature

microRNAs (18):
mmu-miR-1192, mmu-miR-125b-1-3p, mmu-miR-125b-5p, mmu-miR-141-3p, mmu-miR-145a-5p, mmu-miR-15a-5p, mmu-miR-199a-5p, mmu-miR-200a-3p, mmu-miR-2136, mmu-miR-23a-3p, mmu-miR-23b-3p, mmu-miR-31-5p, mmu-miR-335-3p, mmu-miR-466d-5p, mmu-miR-466i-5p, mmu-miR-466k, mmu-miR-466l-5p, mmu-miR-495-3p

microRNA set: positive regulation of heart contraction (GO:0045823)
